Organism: Homo sapiens
Source: ChEA3 tissue library, innate immunity
Content: genes co-expressed with the factor in samples of this tissue

Co-expressed genes (300):
CICP14, STAT6, FRMD8, NDOR1, RIPK3, MAML1, AKNA, PTK2B, MRPS18AP1, AC096582.9, NKIRAS2, ATG2A, SF3A1, AC017035.2, QRICH1, NRL, ZNF98, BAZ2A, SETDB1, RP11-754I20.3, LGALS9DP, SLC25A24P1, AC096921.2, ERV3-1, SZT2,
ZNF415P1, S1PR4, BMS1P22, EIF4BP5, RP11-1H15.1, AC004980.10, AC011933.2, RAVER1, GS1-124K5.12, SLC37A1, SEC31B, PCNX3, PITPNM1, EDC3, AC114812.9, HMGN2P20, ACTN4, SLC25A22, ATF6B, RP11-294C11.5, SEMA4D, ATP6V0CP3, ZNF300P1, BRI3P1, RP11-727A23.8,
RP11-252A24.8, BUD13P1, GMIP, HNRNPA3P7, RP11-712B9.5, OR5C1, RP11-662B19.1, CH17-39B16.5, RP11-115M14.1, RP11-162I7.2, RP11-732A19.1, RP11-68I18.2, GUCD1, IGHV1-18, ACNATP, UNGP3, RP11-320P11.1, CTD-2290P7.1, RP11-78F17.3, MED28P7, TAS2R50, SLC38A8, RP11-362I1.2, TRIM80P, DEFB108B,
PRMT2IP, MSMP, CSNK1G2P1, AL022578.1, RP11-335F8.2, CTD-2102P23.1, HMGN2P19, C14orf93, CCDC33, RP11-388G3.1, PLA2G6, IGLV2-14, RP13-488H8.1, TRAPPC10, ASB7, ZBED8L, RIC1, RP11-113A11.1, MED12, UBA52P6, DPF2, CTD-2158P22.1, PHF8, MYO18A, WWP2,
DNM2, NCOA3, ARHGEF18, SPDYE17, NPLOC4, SLC13A4, GGA3, ADH7, SLC67A2, DCAF15, PHKA2, KDM5C, GTF2IP14, FMNL1, ZNF384, RPL21P129, AMBRA1, MRTFA, RPS3P7, SNX29P2, KLF13, RP11-488L18.4, CDC42SE1, DENND1A, SRGAP2D,
KHNYN, ADPGK, ZSWIM9, CAPN1, RP11-384K6.6, RP11-429P3.2, STAT5B, SH3GL1P1, RP11-98J23.2, ZNF142, GOLGA8G, LMO7DN, SRGAP2, TYK2, JADE2, NBPF2P, CICP7, CYTH1, MAPKBP1, ATP13A1, RPSAP21, SNTG2, SEC16A, CLCN3P1, ARIH2OS,
GOLGA8F, RAD51L3-RFFL, RP11-274B21.4, ZMIZ2, PRRG2, RP11-266K4.1, DOCK8, HNRNPA3P15, UIMC1, ZG16, SNX15, ALKAL2, ZNF701, GTF2IP12, PHF12, ZNF141, DENND4B, BOLA2P2, CRTC2, ZSWIM8, FHIP1B, USP19, CSF2RB, IGHV5-78, PRR5-ARHGAP8,
BRD2, CCT7P1, ST13P4, RPL36AP26, RP11-7G12.1, IKZF1, TOMM20P4, RAD18, IGHV1-69, UGT2B4, SMPD4P1, IKBKB, CSNK1G2, OR10V3P, PPIAL4C, ANKHD1-EIF4EBP3, KATNIP, EOLA1, PSAPL1, ELF4, PRKCD, NUP62, GTPBP2, ST3GAL2, GOLGA8K,
ZNF137P, RPS3AP39, SMCR8, DNAH1, ZBTB22, RP11-183G22.1, TRPC4AP, AKT2, RP11-218F4.2, FBRS, RPSAP39, CH17-39B16.1, AZGP1, AC016142.1, AC104981.1, AL133335.1, CEACAM19, RP11-796G6.1, SP2, NDE1, RP11-291L22.9, RAB43, SUMO1P4, PPP6R1, SLC25A1P5,
SSH3, ARHGEF2, HLA-B, MSL3, ST13P6, LRP10, OAS3, RTEL1-TNFRSF6B, KLHL14, GAB2, PIK3CD, RNF31, DPY19L2P3, STK4, IGLL5, RP11-122G18.7, RUBCN, ATXN7L3, AC073465.3, RP11-271K11.5, UBA1, FNBP1, RPS10P16, QNG1, ZNF646,
RGP1, CHPF2, KLHDC7B, BCL6, TOR1B, INPP5D, SYVN1, ATF7, FXYD7, GPR160, IRF3, PHYKPL, PATL2, LRCH4, AL034550.1, ARHGAP30, KDM2A, PLEKHM1P1, PILRB, NFATC2IP, CIC, SETD1B, RP11-536C10.12, ZXDC, MYO1G,
ZNF230, SRPRA, ZNF274, SYMPK, RPL32P3, NT5C3AP1, CAMTA2, HBP1, CTC-308K20.3, ZDHHC5, YTHDF2P1, RP11-638I8.1, PRRC2A, GOLGA8H, UBR4, WDTC1, REPIN1, ZBTB7B, SH2B3, IRAK4, BSDC1, KDM2B, TMEM131L, WASF2, ZNF655

Transcription factor: ZNF687 (zinc finger protein 687)
